RAVOXERTINIB
Homo sapiens, DGIdb

Targets (4):
- MAP2K1 (mitogen-activated protein kinase kinase 1): JAX-CKB
- MAPK1 (mitogen-activated protein kinase 1): inhibitor; ChEMBL, GuideToPharmacology, TTD
- BRAF (B-Raf proto-oncogene, serine/threonine kinase): JAX-CKB
- MAPK3 (mitogen-activated protein kinase 3): inhibitor; ChEMBL, GuideToPharmacology, TTD
